Organism: Homo sapiens
Source: TransmiR v3, literature

Activated microRNAs (1):
- hsa-mir-221: SiHa;HEK-293T, Luciferase reporter assay; PMID 29242498

Transcription factor: TWIST2 (twist family bHLH transcription factor 2)
